microRNA set: ATF6 (ATF6-alpha) activates chaperones
Species: Homo sapiens
Database: miEAA, miRPathDB Reactome mature

microRNAs (2):
- hsa-miR-199a-5p
- hsa-miR-6732-5p
